Organism: Aspergillus nidulans FGSC A4
Source: Gene Ontology annotations
Aspect: biological process
Evidence codes: IEA electronic annotation

Genes annotated directly (2):
- sec13 (GTPase-activating protein SEC13): involved in, IEA
- sar1 (Arf family GTPase sarA): involved in, IEA

GO term: positive regulation of ER to Golgi vesicle-mediated transport
Any process that activates or increases the frequency, rate or extent of ER to Golgi vesicle-mediated transport.
Identifier: GO:1902953
Synonyms: positive regulation of endoplasmic reticulum to Golgi transport; positive regulation of endoplasmic reticulum to Golgi vesicle-mediated transport; positive regulation of ER to Golgi transport; positive regulation of rough endoplasmic reticulum to cis-Golgi transport; positive regulation of rough endoplasmic reticulum to cis-Golgi vesicle-mediated transport; positive regulation of rough ER to cis-Golgi transport
Parent terms: is a positive regulation of intracellular transport; is a regulation of ER to Golgi vesicle-mediated transport
Regulates: positively regulates endoplasmic reticulum to Golgi vesicle-mediated transport
